Transcription factor: ZNF785 (zinc finger protein 785)
Species: Homo sapiens
Database: ChEA3, ARCHS4 co-expression library
Content: the 300 genes whose expression follows the factor's most closely across public RNA-seq samples

Co-expressed genes (300):
CA5A, ZBTB8B, ZNF793, FAM221A, TSLIG3C, METTL2B, SLC35E3, ZNF556, ZNF713, RPS6KA5, ZBTB8A, TLCD2, TCF23, ZNF506, NPFFR1, HCAR1, GTF2IRD2, ZNF8, TRIM73, C5AR2, AP4S1, HERC2P8, NMNAT1, HERC2P5, ZNF891,
LRRC57, MPV17L, KIR3DX1, ZNF554, SPIRE2, ZNF774, SLC9A4, MCF2L2, GEMIN6, PKD1L2, BCAS4, TMEM266, ZNF70, CCDC122, MORN3, TRIM72, OLA1P3, TMEM192, ZNF26, ZNF665, PCDHA4, ZNF445, ZNF382, OR7D2, PSPN,
ZNF431, RILPL1, MRPS17P1, OPA3, CATSPERG, ACBD7, HNRNPA1P54, ZNF383, FAM227A, XKR9, TCEANC2, CCNB3P1, METTL21A, WTIP, ZNF674, KIF6, XPNPEP3, CNKSR3, SH2D3A, RBM22P2, AGO3, PCDHGA6, ADGRD2, RNFT2, PDZD7,
P2RX5-TAX1BP3, TMEM105, ZNF850, GABPB2, TMEM213, PPP5D1P, ZNF320, ZNF843, IZUMO2, ZNF716, NUGGC, MOGAT3, SPACA6, ATP1A4, F2RL3, CNR2, PGBD4, HYKK, TOGARAM2, RASGRP3, ACOT11, LINC02210, MGAT4C, PCDHB1, PDE4C,
ZKSCAN3, ZDHHC24, FOXL2NB, CLN3, ORC4, PRR19, ATP8B3, ZBTB25, TSPAN10, OPHN1, ADAMTSL3, MTO1, USHBP1, KCTD19, MTND4P30, POLR2J3, SCLY, SLC26A8, SLC25A16, DAND5, SCIMP, HINFP, TMEM212, GK5, SHISA9,
RDH13, ADAMTS4, IDO2, ABCC9, PAAF1, SLC27A5, ASPA, DAPK2, ZBTB3, KCNG4, PDCD6IPP2, ZNF490, SCAND2P, GALR1, SLC36A2, CFAP74, OR7E94P, LRRC74B, ZNF829, DISP2, CYSLTR1, PTGES3L, PLA2G4C, STMND1, OPRD1,
SLC25A45, FAM228B, NEK5, NOS1, PDE11A, DMAC2L, ZNF587, FBXO48, CYP27C1, OLA1P2, ORAI2, SPRYD4, AP1M1, PCDHA9, CFAP92, AMD1P4, SPATA6L, KPNA5, PEX26, PXMP4, ZNF385C, CFAP69, GNRHR2, DRAXIN, LRRC36,
TAF8, DCDC1, CEACAM22P, PLEKHD1, HELB, IFT22, SLC52A1, HTN1, DHODH, GANAB, LHFPL5, TMPRSS11BNL, LRRC59, UBXN2A, TFAP4, ISY1-RAB43, SLC14A2, ZNF396, INO80C, GPR82, ASB3, PCSK7, ZNF844, C2CD3, EFCAB11,
PCDHGA8, U2AF2, GLB1L3, FAAP24, ZNF562, WDPCP, RPAIN, ZNF99, SPC25, EFCAB12, USP8, CARD14, MAPKAPK5, MARVELD3, RAD51D, CYP3A43, SLC28A2, CCDC30, CCDC125, ODF2L, TCAF2, TERB1, CA5B, NICN1, SPINK9,
POLN, NDUFV3, MAS1, HEMK1, SFXN2, CABP4, IHO1, GTF2IP7, CYB5R5, FAM153CP, ZNF500, LYPD5, ZNF527, PROSER3, PCBD2, ASB18, WFDC1, SUZ12P1, COX18, CSPG4P12, ELOCP33, TMEM116, RHBG, AP1S3, STOML1,
CACNA1D, ZNF557, CDKL5, CATSPER2, BNIP3P28, TBC1D8B, LRIG2, WDR1, APH1A, CLN5, TMEM78, ZFP14, XKR4, MANSC1, LYRM7, ZNF37BP, EIF4G1, ZNF766, TRMT9B, MTFMT, GYG2P1, DMC1, NCMAP, FER1L5, ZNF969P,
ABCA9, STPG1, FRMPD1, FBXL18, LRCH3, BNIP3P37, CHRNA7, VENTXP4, IRGQ, GFOD2, LRRD1, ZNF835, ZNF726, FUT2, SZRD1, ZNF19, NSRP1, MPLKIP, CRPPA, TTC7B, RPP14, TMEM236, ORC6, SEC61A1, AFMID
